# RT4

Organism: Homo sapiens
Source: Harmonizome dataset COSMIC Cell Line Gene CNV Profiles
Set type: cell line
Association: gene-cell line associations by copy number variation of gene across cell lines
Measurement: copy number variation by microarray

Human urinary bladder transitional cell carcinoma; established from a recurrent well-differentiated transitional papillary tumor of the urinary bladder (clinical stage T2, histological grade G1, treated with gold grains 2 years earlier and diathermy after recurrence 10 months later) of a 63-year-old man in 1968. (BRENDA Tissue and Enzyme Source Ontology, BTO_0002870)

Low copy number (24):
INPP4B, OR1K1, OR5C1, MYO5B, MBD1, SCARNA17, CXXC1, CFAP53, MIR4320, ACAA2, RC3H2, PDCL, SKA1, MAPK4, MRO, LINC01630, ME2, MEX3C, ELAC1, SMAD4, ELAVL2, IFNA8, IFNA1, IFNE
